Organism: Homo sapiens
Source: ChEA3 tissue library, liver
Content: genes co-expressed with the factor in samples of this tissue

Co-expressed genes (300):
AC005779.2 RP11-741G21.1 ST13P5 RP11-403I13.4 AC007389.1 RP11-369J21.13 HCG22 RP11-84A14.6 SPINK7 CCDC179 FAM25A BMS1P21 SCGB1A1 XX-FW81066F1.2 MRPL35P3 HNRNPA1P7 TSSK1B RP11-508N22.9 RP11-343C2.7 FAM238A PPP1R2P2 GLUD1P6 RP11-382B18.5 PFN1P3 HSFY2
CCPG1 AC000095.12 AC007228.8 CLCP1 RP5-937E21.8 RP11-403I13.9 RP11-69H7.2 RP11-697N18.3 PGBD4P3 RP11-73B2.6 BP-2171C21.2 API5P2 CLCA4 FADS2B RPL13P6 CALML3 CTD-2547E10.6 MED28P7 RP11-236F9.2 RP11-157L3.6 RP11-505K9.4 ZP3RP H3P4 RP11-407P15.1 CLDN34
TEX12 YTHDF3 PCBP2P1 IDI2 PTCHD3P1 RP11-15B24.3 RP13-210D15.4 ST3GAL1P1 PFN1P6 BMS1P7 AC144568.4 ZNF705EP AL365273.1 RPS21P4 FAM91A3P RP11-128B16.5 RP11-343C2.9 PSPC1P1 RP11-342A23.1 FAM91A1 OR5AK2 AC213203.1 CTD-2285G11.1 GPR79P PSMB3P2
PCBP2 TRIM26BP SCAMP1 IFITM4P LRRC77P BMS1P4 CTD-2666L21.1 HNRNPA1P62 SLC6A21P IMPA1P1 AC018735.1 RP11-23J9.6 RP4-614O4.11 UBE2L2 RP11-1221G12.2 RP11-25H11.1 RPL23AP51 MUC22 GCSHP3 MIPEPP3 ENPP7P4 AC010642.2 SIGLEC22P RP11-475I24.9 LMAN1L
DEFB109D GOLGA8M UBXN8 RNF2P1 RP11-123K3.4 FBP2 RP3-465N24.5 NUS1P2 CTC-490E21.12 CTD-2313N18.7 ULK4P2 AC073135.8 CICP6 ESRRAP2 CFAP99 OFD1P6Y RP11-23J9.7 SAA2-SAA4 MT1CP RP11-100G15.12 RP11-346J10.2 OR6M3P GLUD1P2 RP11-98L12.2 AP002884.2
PFN1P4 AC023908.1 ASB15 ANKRD7 CH17-478G19.2 COX7BP2 ADAD2 ADRB3 CEP164P1 AC010547.9 HMGN2P28 FAM25BP PKD1L3 C3orf80 FAM238B RP11-605P22.1 ANTXRLP1 RP11-6B6.3 RP11-10G12.2 RBBP4P2 RP11-212P7.1 OR7E47P HNRNPCP2 RP11-885B4.2 AC025263.3
AC243587.1 HMGN2P5 STRIP1 AC092835.2 PDZK1P1 RP11-403P17.5 ADAM20P1 RP11-303G3.6 AC092798.2 POLDIP2 WASHC2FP LINC00674 RP11-848G14.2 CSNK2A3 ZNF705A RP11-77K12.5 CTD-2207L17.1 OR5BK1P HMGN2P38 CTC-312O10.2 RP11-478C6.2 RP3-454G6.2 ATE1OSP ANKRD20A17P HMGB3P20
RP11-795F19.5 DEFB109B VPS11 SMURF2P1 OR5AK1P ABHD16A AC018804.6 RP11-206L10.8 ACSM5P1 RPL23AP34 SLC30A5 RP11-58C22.1 TRGV1 RP11-574E24.3 AC130709.1 MT1DP KIAA0040 RP11-307N16.6 GLUD1P3 RP11-104G3.2 RP11-322E11.6 RP11-553K23.2 ABCB1 C5orf67 BMS1P3
RP11-274B21.13 GNRHR H3-7 RP11-1281K21.2 RPSAP41 RP11-702H23.2 EEF1DP2 SPTLC1P1 RSU1P3 OR2A1 PPP1R2B NUP210P3 SEC22B AC004381.8 RP11-727A23.1 RP11-353N4.5 DYNLRB2 FXYD6-FXYD2 RIOX1 RP11-763B22.3 RP11-214K3.25 RP11-495P10.10 ERICH6 RP5-1065J22.4 CRNN
OR5BT1P DPPA2P4 OR2C3 LDHAL6B SMIM2 C1QTNF9B CCL27 HMGN2P27 FGF10 ULK4P1 IGKJ2 RP11-1036E20.7 PGA5 DPPA2P3 RP11-55J15.2 OR10J7P OR6U2P PDXDC1 RP11-453E17.3 RP11-643G16.4 BMS1P2 RP11-143H17.1 LRTM3 RP11-141C7.5 PDE4DIPP4
MT1X RP11-74C1.2 ADIPOQ VN1R34P RP11-248C1.3 R3HDM2 REP15 FDPSP7 PTMAP4 RP11-27I1.4 GJA9 AC010091.1 RP11-262H14.11 RPL7P60 SUGT1P1 RP5-1173I20.1 HAPSTR1 RP11-330M2.4 RP4-777O23.3 RP11-360D2.1 RP11-134G8.6 ENPP7P1 AC016582.2 SVIL2P PARGP1
RP1-37E16.12 OR6E1P CHRNB2 TSSK2 RAB40AL PPP1R2 AC093642.5 LA16C-306E5.2 RP11-727A23.8 LILRA3 ZNRF2P2 KRT78 PRSS51 CCDC150P1 ETDB PPIEL TRGV2 HCG27 HMGB1P35 MYH2 DEFB109A RPL23AP52 RP11-456N14.6 IGHE RP11-723O4.3

Transcription factor: ZFP92 (ZFP92 zinc finger protein)
